microRNA: hsa-miR-891b
Species: Homo sapiens
Database: DIANA-TarBase v9

Targets supported by HITS-CLIP (119):
ACADSB, ACVR2B, AMZ2, ANK3, APBA1, ARMCX2, AUTS2, BAZ2B, BEX1, C21orf91, CAMKK2, CAMKV, CEP170, CFAP97, CHMP3, CRIPT, CSNK1A1, DCX, DGKD, DHX36, DISP3, DKK3, DNAJC15, DYNLL2, DYRK1A,
ELMOD1, ENSG00000271741, ENSG00000283321, EPG5, ERP44, FAABTP, FAM193B, FAR1, FBXO45, FBXO48, FEM1C, FKBP9, FMNL3, FNBP1L, FRY, GDI1, GLRA2, H1-0, HADHA, HNRNPDL, HSDL1, HSPA4, INPP4A, IREB2, ISG20L2,
ITGB8, JPH1, KIAA0232, KIAA1549, KLHL22, KNSTRN, LRP8, LRRC4, MAP1B, MAPK6, MAPT, MATR3, MEGF9, MON2, MORC3, MRPS22, MTMR4, MYCBP2, MYCN, MYL12B, NDUFS1, NEDD4L, NHSL1, NNT, NONO,
NOP56, NRCAM, NSUN2, PEX11B, PICALM, PKNOX2, PLCL1, PPM1L, PRKAR2B, PTGR1, PUM1, RNF150, RNF152, ROBO2, ROCK1, RTF1, RUNX1T1, RYBP, SDC3, SEZ6, SHANK2, SORBS2, SOX11, SPTAN1, SYPL1,
TANC2, TAOK1, TCF12, TMEM121B, TMEM131, TNRC6C, TOMM70, TOP2B, TPP2, USP22, WDFY3, XPO4, XRCC5, ZBTB11, ZBTB20, ZFAND5, ZMIZ2, ZMYM6, ZYX
